# transcription corepressor activity

Organism: Homo sapiens
Source: Gene Ontology annotations
Aspect: molecular function
Evidence codes: IBA biological aspect of ancestor; IC inferred by curator; IDA direct assay; IEA electronic annotation; IEP expression pattern; IGI genetic interaction; IMP mutant phenotype; IPI physical interaction; ISS sequence or structural similarity; NAS non-traceable author statement; TAS traceable author statement

A transcription coregulator activity that represses or decreases the transcription of specific gene sets via binding to a DNA-binding transcription factor at a specific genomic locus, either on its own or as part of a complex. Corepressors often act by altering chromatin structure and modifications. For example, one class of transcription corepressors modifies chromatin structure through covalent modification of histones. A second class remodels the conformation of chromatin in an ATP-dependent fashion. A third class modulates interactions of DNA-bound DNA-binding transcription factors with other transcription coregulators.

Genes annotated directly (147):
- AJUBA (ajuba LIM protein): enables, IDA PMID:18805794; IBA; IEA
- ANKRD1 (ankyrin repeat domain 1): enables, TAS PMID:20599664; IEA
- APEX1 (apurinic/apyrimidinic endodeoxyribonuclease 1): enables, TAS PMID:7961715
- ARID5A (AT-rich interaction domain 5A): enables, IDA PMID:15941852
- ARK2N (arkadia (RNF111) N-terminal like PKA signaling regulator 2N): enables, IDA (part of negative regulation of viral life cycle; occurs in chromatin; has input JUN; directly negatively regulates DNA-binding transcription factor activity) PMID:31341047
- ASAH1 (N-acylsphingosine amidohydrolase 1): enables, IMP PMID:22927646
- ATN1 (atrophin 1): enables, IDA PMID:10973986; IBA; IEA
- BASP1 (brain abundant membrane attached signal protein 1): enables, IMP PMID:14701728; IBA
- BCL3 (BCL3 transcription coactivator): enables, IDA PMID:16306601; IBA
- BCOR (BCL6 corepressor): enables, IDA PMID:10898795; IMP PMID:15878880; IBA; IEA
- BEND6 (BEN domain containing 6): enables, IGI with RBPJ PMID:23571214; IEA; IBA
- BRD7 (bromodomain containing 7): enables, IDA PMID:16265664; ISS; IEA
- C1QBP (complement C1q binding protein): enables, IDA PMID:15243141
- CASP8AP2 (caspase 8 associated protein 2): enables, IDA PMID:12477726; IBA
- CBFA2T2 (CBFA2/RUNX1 partner transcriptional co-repressor 2): enables, IDA PMID:19026687; TAS PMID:23251453; IEA; IBA
- CBFA2T3 (CBFA2/RUNX1 partner transcriptional co-repressor 3): enables, IDA PMID:18456661; TAS PMID:23251453; TAS PMID:25974097; IEA; 1 more
- CBX4 (chromobox 4): enables, TAS PMID:9315667
- CCAR1 (cell division cycle and apoptosis regulator 1): enables, IMP PMID:23887938
- CCND1 (cyclin D1): enables, IDA PMID:16569215; IDA PMID:18417529
- CDYL (chromodomain Y like): enables, IMP PMID:19061646; IBA
- CEBPG (CCAAT enhancer binding protein gamma): enables, IEA; ISS PMID:7501458
- CHD4 (chromodomain helicase DNA binding protein 4): enables, IDA (part of negative regulation of gene expression; occurs in erythroid lineage cell; has input HBG1; has input HBG2) PMID:33859416
- CIITA (class II major histocompatibility complex transactivator): enables, IDA (part of type II interferon-mediated signaling pathway; part of negative regulation of collagen biosynthetic process) PMID:19041327
- CIRSR (corepressor of RBPJ and splicing regulator): enables, IDA PMID:9874765; IEA; IBA
- CITED2 (Cbp/p300 interacting transactivator with ED-rich tail 2): enables, IMP PMID:17906695; IDA PMID:22735262; IDA PMID:9887100
- CNOT7 (CCR4-NOT transcription complex subunit 7): enables, IMP PMID:23386060
- CREBBP (CREB binding lysine acetyltransferase): enables, IDA PMID:21539536
- CREG1 (cellular repressor of E1A stimulated genes 1): enables, TAS PMID:9710587
- CRYM (crystallin mu): enables, IMP PMID:11897713
- CTBP1 (C-terminal binding protein 1): enables, IDA PMID:16287852; IDA PMID:19162039; IEA; IBA
- CTBP2 (C-terminal binding protein 2): enables, TAS PMID:20705609; IEA; IBA
- DAXX (death domain associated protein): enables, IDA PMID:12140263; IMP (has input NR3C1) PMID:17081986; IEA
- DDIT3 (DNA damage inducible transcript 3): enables, IGI with ATF4 PMID:11478948; IDA (occurs in T cell) PMID:24038088
- DDX54 (DEAD-box helicase 54): enables, IDA PMID:12466272
- DNAJB1 (DnaJ heat shock protein family (Hsp40) member B1): enables, IDA PMID:9499401; IBA
- DNMT3A (DNA methyltransferase 3 alpha): enables, TAS PMID:19786833; IEA
- DNMT3B (DNA methyltransferase 3 beta): enables, IDA PMID:17303076; IMP PMID:18567530; IEA
- DPF2 (double PHD fingers 2): enables, TAS PMID:28533407
- ELANE (elastase, neutrophil expressed): enables, IMP PMID:19506020
- EN2 (engrailed homeobox 2): enables, ISS PMID:12642491
- ENO1 (enolase 1): enables, IDA PMID:11134351
- EOMES (eomesodermin): enables, ISS (has input MIXL1); IEA
- EZH1 (enhancer of zeste 1 polycomb repressive complex 2 subunit): enables, ISS PMID:19026781
- FLYWCH1 (FLYWCH-type zinc finger 1): enables, IDA PMID:30097457
- FOXA2 (forkhead box A2): enables, ISS PMID:12642491
- FOXH1 (forkhead box H1): enables, IDA (has input AR) PMID:16120611
- GPS2 (G protein pathway suppressor 2): enables, IDA PMID:11931768; IDA PMID:19858209; IEA
- HDAC1 (histone deacetylase 1): enables, IDA PMID:15919722; IDA PMID:30599067; IEA
- HDAC3 (histone deacetylase 3): enables, IMP PMID:12628926; IDA PMID:16569215; IDA PMID:18417529; TAS; 1 more
- HDGF (heparin binding growth factor): enables, IDA PMID:19162039
- HIF1AN (hypoxia inducible factor 1 subunit alpha inhibitor): enables, IDA PMID:11641274; IDA (has input HIF1A) PMID:12080085
- HIPK2 (homeodomain interacting protein kinase 2): enables, IDA PMID:12874272; TAS PMID:9748262; IBA; IEA
- HIRA (histone cell cycle regulator): enables, TAS PMID:9731536
- HMGA2 (high mobility group AT-hook 2): enables, IDA PMID:14627817
- HMGB1 (high mobility group box 1): enables, IDA PMID:11748232; IEA
- HNRNPU (heterogeneous nuclear ribonucleoprotein U): enables, IMP PMID:19617346; IMP PMID:23811339
- HSBP1 (heat shock factor binding protein 1): enables, TAS PMID:9649501; IEA
- HSPA1A (heat shock protein family A (Hsp70) member 1A): enables, IDA PMID:9499401
- IRF2BP1 (interferon regulatory factor 2 binding protein 1): enables, IDA PMID:12799427; IDA PMID:18671972; IBA
- IRF2BP2 (interferon regulatory factor 2 binding protein 2): enables, IDA PMID:12799427; IBA
- JAZF1 (JAZF zinc finger 1): enables, IDA PMID:15302918
- KCTD1 (potassium channel tetramerization domain containing 1): enables, IDA PMID:19115315; IBA
- KDM1A (lysine demethylase 1A): enables, IMP (has input TP53) PMID:17805299; IDA PMID:19497860; IEA
- KDM5B (lysine demethylase 5B): enables, IDA PMID:12657635
- KMT5A (lysine methyltransferase 5A): enables, IDA PMID:18408754
- LCOR (ligand dependent nuclear receptor corepressor): enables, IDA (part of cellular response to estradiol stimulus) PMID:12535528
- MAD2L2 (mitotic arrest deficient 2 like 2): enables, IMP (part of negative regulation of canonical Wnt signaling pathway) PMID:19443654
- MECP2 (methyl-CpG binding protein 2): enables, IDA PMID:10773092; IEA
- MTA1 (metastasis associated 1): enables, IMP PMID:21965678; IBA
- NAB2 (NGFI-A binding protein 2): enables, TAS PMID:8668170
- NCOA5 (nuclear receptor coactivator 5): enables, NAS PMID:25755249
- NCOR1 (nuclear receptor corepressor 1): enables, IMP PMID:12628926; IMP PMID:15695367; IDA PMID:18052923; IMP PMID:20812024; 4 more
- NCOR2 (nuclear receptor corepressor 2): enables, IMP PMID:12628926; IDA PMID:18052923; IMP PMID:20812024; TAS; 2 more
- NIPBL (NIPBL cohesin loading factor): enables, IDA PMID:18854353
- NOC2L (NOC2 like nucleolar associated transcriptional repressor): enables, IDA PMID:16322561
- NPAT (nuclear protein, coactivator of histone transcription): enables, IMP PMID:17163457
- NR0B1 (nuclear receptor subfamily 0 group B member 1): enables, IMP PMID:19651776; IDA (has input NR5A2) PMID:32433991; IBA; IEA
- NR0B2 (nuclear receptor subfamily 0 group B member 2): enables, TAS PMID:11030331; IDA PMID:14752053; IDA (has input NR5A2) PMID:22504882; IBA
- NRIP1 (nuclear receptor interacting protein 1): enables, IDA PMID:10364267; IBA; IEA
- OVOL2 (ovo like zinc finger 2): enables, ISS (part of negative regulation of white fat cell proliferation; occurs in white adipocyte; occurs in nucleus; has input CEBPA; directly negatively regulates DNA-binding transcription activator activity, RNA polymerase II-specific) PMID:36228616; ISS (part of positive regulation of brown fat cell differentiation; part of positive regulation of cold-induced thermogenesis; occurs in brown adipocyte; occurs in nucleus) PMID:36228616
- PA2G4 (proliferation-associated 2G4): enables, IDA PMID:15073182
- PARP15 (poly(ADP-ribose) polymerase family member 15): enables, IMP PMID:16061477; IBA
- PARP9 (poly(ADP-ribose) polymerase family member 9): enables, IMP PMID:16061477; IBA
- PAWR (pro-apoptotic WT1 regulator): enables, TAS PMID:8943350
- PBXIP1 (PBX homeobox interacting protein 1): enables, IDA PMID:10825160
- PFDN5 (prefoldin subunit 5): enables, TAS PMID:9792694
- PHB1 (prohibitin 1): enables, IDA PMID:18487222; IEA
- PHF12 (PHD finger protein 12): enables, IDA PMID:22048773; IEA; IBA
- PIAS1 (protein inhibitor of activated STAT 1): enables, TAS PMID:10805787
- PIAS2 (protein inhibitor of activated STAT 2): enables, IDA (has input XBP1) PMID:20408817
- PPP1R13L (protein phosphatase 1 regulatory subunit 13 like): enables, TAS PMID:10336463
- PRDM16 (PR/SET domain 16): enables, ISS; ISS (part of brown fat cell differentiation; part of protein localization to chromatin; occurs in chromatin; has input EHMT1; directly positively regulates histone H3K9 trimethyltransferase activity); ISS (part of protein localization to chromatin; part of beige fat cell differentiation; occurs in chromatin; has input EHMT1; directly positively regulates histone H3K9me2 methyltransferase activity)
- PRKN (parkin RBR E3 ubiquitin protein ligase): enables, IDA (has input TP53) PMID:23985028
- RB1 (RB transcriptional corepressor 1): enables, TAS PMID:19149898
- RBBP8 (RB binding protein 8, endonuclease): enables, IDA PMID:16287852
- RBFOX2 (RNA binding fox-1 homolog 2): enables, IDA (has input ESR1) PMID:11875103
- RLIM (ring finger protein, LIM domain interacting): enables, NAS PMID:11013082
- RUNX1T1 (RUNX1 partner transcriptional co-repressor 1): enables, IDA PMID:10688654; TAS PMID:23251453; IEA; IBA
- RUVBL2 (RuvB like AAA ATPase 2): enables, IDA (has input beta-catenin-TCF complex) PMID:11080158
- RYBP (RING1 and YY1 binding protein): enables, TAS PMID:10369680; IEA
- SAP18 (Sin3A associated protein 18): enables, TAS PMID:9150135; IEA; IBA
- SAP30 (Sin3A associated protein 30): enables, IDA PMID:9651585; IBA
- SCAI (suppressor of cancer cell invasion): enables, IMP PMID:19350017; IEA; IBA
- SDR16C5 (short chain dehydrogenase/reductase family 16C member 5): enables, IDA PMID:16691198
- SF1 (splicing factor 1): enables, TAS PMID:9660765
- SFMBT1 (Scm like with four mbt domains 1): enables, TAS PMID:23592795; IEA
- SIAH2 (siah E3 ubiquitin protein ligase 2): enables, TAS PMID:10207103
- SIN3A (SIN3 transcription regulator family member A): enables, IMP (has input SOCS3) PMID:22783022; TAS; IEA; IBA
- SIN3B (SIN3 transcription regulator family member B): enables, TAS; IEA; IBA
- SIRT1 (sirtuin 1): enables, IDA PMID:12535671; IMP PMID:17505061; IDA (has input XBP1; part of endoplasmic reticulum unfolded protein response) PMID:20955178; ISS; 2 more
- SMAD7 (SMAD family member 7): enables, IDA (part of negative regulation of SMAD protein signal transduction) PMID:17438144
- SMARCA4 (SWI/SNF related BAF chromatin remodeling complex subunit ATPase 4): enables, IDA PMID:18487222; IDA PMID:20418909
- SNW1 (SNW domain containing 1): enables, IDA PMID:14985122
- SP100 (SP100 nuclear body protein): enables, IDA PMID:15247905; IEA
- SPEN (spen family transcriptional repressor): enables, IDA PMID:16287852; IEA
- SRSF2 (serine and arginine rich splicing factor 2): enables, NAS PMID:15652350
- SSX1 (SSX family member 1): enables, IMP PMID:10072425
- SUFU (SUFU negative regulator of hedgehog signaling): enables, TAS PMID:10559945; TAS PMID:10564661
- TAF9B (TATA-box binding protein associated factor 9b): enables, IC PMID:12837753
- TBL1X (transducin beta like 1 X-linked): enables, IDA PMID:12628926; IGI with TBL1XR1 PMID:15601853; IEA; IBA
- TBL1XR1 (TBL1X/Y related 1): enables, IDA PMID:12628926; IGI with TBL1X PMID:15601853; IEA; IBA
- TBL1Y (transducin beta like 1 Y-linked): enables, IEA; IBA
- TBX6 (T-box transcription factor 6): enables, ISS (has input MIXL1); IEA
- TBXT (T-box transcription factor T): enables, ISS (has input MIXL1)
- TCERG1 (transcription elongation regulator 1): enables, IDA PMID:20956529
- TCP10L (t-complex 10 like): enables, IDA PMID:14586771
- TDP2 (tyrosyl-DNA phosphodiesterase 2): enables, TAS PMID:10764746
- TLE1 (TLE family member 1, transcriptional corepressor): enables, IDA PMID:10748198; IBA
- TLE2 (TLE family member 2, transcriptional corepressor): enables, IDA PMID:19460168; IBA
- TLE3 (TLE family member 3, transcriptional corepressor): enables, IDA (part of negative regulation of canonical Wnt signaling pathway) PMID:21459326; IBA
- TLE5 (TLE family member 5, transcriptional modulator): enables, IPI with RELA PMID:10660609; IDA PMID:19460168; IEA
- TRIM22 (tripartite motif containing 22): enables, TAS PMID:7797467
- TRIM28 (tripartite motif containing 28): enables, IDA PMID:8769649; IEA
- TSG101 (tumor susceptibility 101): enables, TAS PMID:10888872; IEA
- URI1 (URI1 prefoldin like chaperone): enables, IDA PMID:12737519; IDA PMID:15367675; IDA PMID:21730289; IMP PMID:9819440; 1 more
- UXT (ubiquitously expressed prefoldin like chaperone): enables, IDA PMID:21730289; IEA; IBA
- VHL (von Hippel-Lindau tumor suppressor): enables, IEP PMID:11641274; IBA
- YAF2 (YY1 associated factor 2): enables, IDA PMID:12706874
- YAP1 (Yes1 associated transcriptional regulator): enables, IDA PMID:18158288; IBA
- YEATS2 (YEATS domain containing 2): enables, IDA PMID:18838386
- ZFPM1 (zinc finger protein, FOG family member 1): enables, IGI with GATA1 PMID:15920471; IBA
- ZFPM2 (zinc finger protein, FOG family member 2): enables, IDA PMID:10438528; IBA; IEA
- ZMYND11 (zinc finger MYND-type containing 11): enables, IEA; ISS
- ZMYND8 (zinc finger MYND-type containing 8): enables, IMP PMID:27477906; IMP PMID:33323928; ISS; IBA
- ZNF366 (zinc finger protein 366): enables, IDA PMID:17085477; IBA
- ZNF451 (zinc finger protein 451): enables, IMP PMID:24324267; IBA
- ZNF653 (zinc finger protein 653): enables, IDA (has input UniProtKB:Q04752) PMID:12920234

Genes annotated directly: enables, IBA (28):
PARP10, CDY2A, MIER1, ID3, ZNF541, ID1, TLE6, RCOR3, TLE7, EID2B, MIER3, BCORL1, MIDEAS, CDYL2, ID4, MTA2, TOB2, KCTD15, PARP14, SAP30L, PHF24, MTA3, ID2, CDY1, TRERF1,
MIER2, CABIN1, EID2

Genes annotated directly: enables, IBA; IEA (9):
WWTR1, DMAP1, TOB1, RCOR1, SIRT6, RCOR2, TLE4, RERE, WTIP

Genes annotated directly: enables, IEA (18):
- ATF7IP (activating transcription factor 7 interacting protein)
- BTG2 (BTG anti-proliferation factor 2)
- C1D (C1D nuclear receptor corepressor)
- DRAP1 (DR1 associated protein 1)
- FOXP3 (forkhead box P3)
- GMNN (geminin DNA replication inhibitor)
- HDAC7 (histone deacetylase 7)
- HMGB1P1 (high mobility group box 1 pseudogene 1)
- HR (HR lysine demethylase and nuclear receptor corepressor)
- HSBP1L1 (heat shock factor binding protein 1 like 1)
- LMO4 (LIM domain only 4)
- PIAS4 (protein inhibitor of activated STAT 4)
- PRDM8 (PR/SET domain 8)
- RIOX2 (ribosomal oxygenase 2)
- SETD5 (SET domain containing 5)
- SFMBT2 (Scm like with four mbt domains 2)
- SMYD1 (SET and MYND domain containing 1)
- TCF4 (transcription factor 4)

Genes annotated directly: enables, ISS (4):
- AASS (aminoadipate-semialdehyde synthase)
- HDAC9 (histone deacetylase 9)
- NSD1 (nuclear receptor binding SET domain protein 1)
- PRMT5 (protein arginine methyltransferase 5)

Genes annotated directly: enables, ISS; IEA (6):
ZNF354B, TRIB3, MAP3K10, EZH2, MED1, WNT4

Genes annotated directly: enables, ISS; IBA; IEA (6):
EID1 FHL2 LIMD1 LMCD1 MYBBP1A N4BP2L2

Complexes and other annotated entities (2):
- c-MYC-BIN1 complex: enables, IDA PMID:8782822
- MIER1 histone deacetylase complex, HDAC1 variant: enables, IDA PMID:12482978

Identifier: GO:0003714
Synonyms: transcription co-repressor activity
Parent terms: is a transcription coregulator activity
